Disease: specific language impairment 5
Species: Homo sapiens
Database: GenCC gene-disease validity submissions
Identifier: MONDO:0014184

Genes (1):
- TM4SF20 (transmembrane 4 L six family member 20): limited (autosomal dominant, Labcorp Genetics (formerly Invitae)) PMID:23810381 PMID:30029678; limited (autosomal dominant, G2P) PMID:23810381
